Transcription factor: IRF3 (interferon regulatory factor 3)
Species: Homo sapiens
Database: ChEA3 tissue library, ovary
Content: genes co-expressed with the factor in samples of this tissue

Co-expressed genes (300):
SDF4, RABL6, ESRRA, PTOV1, TP53I13, TRMT2A, TRABD, COPE, MAP2K2, SNRNP70, ARFGAP1, TRIM28, GALK1, HDAC10, DYNC2I2, INAFM1, CORO1B, SELENOO, FKBP8, MAZ, NPDC1, PLOD3, CSK, SPNS1, SLC25A10,
BTBD2, LMF2, GPS1, ARHGDIA, OGFR, SCAMP4, RNPEPL1, TEDC1, SPATA2L, PWWP2B, HSPBP1, METRN, INO80E, DHX34, SLC25A1, ABHD17A, DVL1, ZNF787, BLVRB, NPRL3, UBE2M, CCM2, SLC25A39, ZNF444, TMEM214,
PPP1R37, METTL26, TMEM250, ATP13A2, ATP5F1D, B3GAT3, DUS1L, CHPF, LRRC45, G6PC3, PNKP, RNH1, ST6GALNAC4, TBC1D17, GGA1, RHBDD3, TMEM161A, RRP1, MBD3, TBCD, CLPTM1, HAGHL, NOP53, GET4, SIPA1,
RPL28, ACAP3, TAF6L, PRKD2, PLPPR2, ANAPC2, TMEM259, EPN1, MTG1, DDX49, FBXL19, FAM174C, AKT1S1, RABAC1, MRPS34, SREBF1, GRK2, ADRM1, VPS51, ARHGAP45, SIRT6, GMPPB, TSPAN4, ARRDC1, PPP1R9B,
APRT, XRCC3, KIAA2013, NDUFV1, TMEM238, C1orf159, RGS19, EHBP1L1, LMNA, IRF2BP1, CD151, IMPDH1, TMUB1, FLOT2, NME3, UFSP1, GNB2, MXD3, SORBS3, PPP4C, DMPK, GUK1, TUT1, GRK6, SPHK2,
LMTK3, NCLN, SART1, SDF2L1, TUFM, FHOD1, NOC2L, DGKZ, MPND, TAF10, RMND5B, SLC38A10, MCRIP2, THAP3, CCDC124, BRAT1, THOP1, PAXX, PTGES2, ANKRD13D, POLD1, SH3GLB2, DDX54, GPAA1, OGFOD2,
SHISA5, OGDH, RBM14, SPOUT1, MIGA2, TOP3B, MAN2B1, MICALL2, FBXO2, LRWD1, MRPL41, DBNDD1, MPG, AP3D1, TOR3A, ARL6IP4, GAA, FZR1, ARHGEF1, PNPLA2, PANK4, ENDOG, MZT2A, KLC2, RABEP2,
CYBC1, ALDH16A1, PTCD1, MACROD1, TBC1D10B, WDR18, QPCTL, SRM, SBF1, PPP5C, SDHAF1, MRPL12, HDHD5, COMTD1, TAOK2, HEXD, RNF126, PPP1R12C, RCC1L, SLC67A1, BCAR1, PLEKHM2, NUCB1, DAPK3, FAAP100,
GMIP, RAI1, PREB, GALNS, FBXW5, GPR153, HCN2, RNF166, MAP3K11, BCAT2, LONP1, ZFTRAF1, PRMT1, GDPD5, LEMD2, MED16, GAS2L1, ATP13A1, STUB1, IRAK1, FAAP20, TLE5, PPAN, SYT12, CARMIL2,
TYSND1, ZDHHC8, PIDD1, RAB3A, PRR7, RPS6KA4, CIAO3, CDK11B, C19orf73, ASPHD1, DOT1L, FASN, ARSA, EGFL7, DCXR, ARPC1B, SSNA1, ASB13, TNK2, NME4, ATP2A3, R3HDM4, BRF1, NHERF1, DENND4B,
PGP, GRWD1, BBLN, VAC14, CORO7, JOSD2, PPP6R2, CYBA, ZFPM1, SLX1A, PNPLA6, SMPD2, NICOL1, FBXL15, RP4-583P15.15, KMT5C, MRPL4, GIT1, TAF1C, GAK, C19orf48P, RPL13, PALD1, G6PD, SURF6,
BOLA2B, CTB-50L17.10, NPEPL1, ALKBH6, IL17RC, SCAF1, PUS1, CERS1, ABCA7, LIN7B, GSK3A, RAB24, SLC43A2, N4BP3, NUDT8, BAX, OGFOD3, MINK1, RNF40, CHMP1A, ATAD3A, VPS18, DBP, RP11-298I3.5, MZF1
